decreased circulating lysine level
Mus musculus, Mouse Genome Informatics, Mammalian Phenotype annotations of single-gene genotypes

reduction in the amount per unit of blood of lysine (2,6-diaminohexanoic acid), an essential alpha-amino acid used in protein biosynthesis

Identifier: MP:0030719
Synonyms: hypolysinaemia; hypolysinemia; reduced circulating lysine level
Parent terms: is a decreased circulating amino acid level; is a abnormal circulating lysine level; is a decreased lysine level

Genes whose perturbation gives this phenotype (2):
- Hnf1a (HNF1 homeobox A): Hnf1a<tm1Mya>/Hnf1a<tm1Mya> PMID:8598044; Hnf1a<tm2Mya>/Hnf1a<tm2Mya> PMID:8598044
- Slc38a4 (solute carrier family 38, member 4): Slc38a4<em#Smtb>/Slc38a4<em#Smtb> PMID:31570606
